# urea transmembrane transport

Organism: Nakaseomyces glabratus CBS 138
Source: Gene Ontology annotations
Aspect: biological process
Evidence codes: IEA electronic annotation

The process in which urea, the water-soluble compound H2N-CO-NH2, is transported from one side of a membrane to the other by means of some agent such as a transporter or pore.

Genes annotated directly (1):
- DUR31: acts upstream of or within, IEA

Identifier: GO:0071918
Synonyms: urea membrane transport
Parent terms: is a urea transport; is a transmembrane transport
